KRT37 (Homo sapiens): relations recorded in curated interaction databases

KRT37 interacts with AGXT (IntAct/BioGRID) [PMID 32296183]; ANKRD36 (BioGRID) [PMID 33961781]; APC (BioGRID) [PMID 33961781]; AQP1 (IntAct/BioGRID) [PMID 32296183]; ATG12 (BioGRID) [PMID 33961781]; ATG16L1 (BioGRID) [PMID 33961781]; ATG5 (BioGRID) [PMID 33961781]; BCAS2 (IntAct/BioGRID) [PMID 32296183]; BEND3 (BioGRID) [PMID 33961781]; BFSP2 (IntAct/BioGRID) [PMID 32296183]; C21orf58 (BioGRID) [PMID 32296183]; CALCOCO1 (BioGRID) [PMID 33961781]; CCDC102A (BioGRID) [PMID 33961781]; CCDC196 (IntAct/BioGRID) [PMID 32296183]; CDK5RAP2 (BioGRID) [PMID 33961781]; CEP152 (BioGRID) [PMID 33961781]; CEP63 (BioGRID) [PMID 33961781]; CLCNKA (IntAct/BioGRID) [PMID 32296183]; COL8A1 (IntAct/BioGRID) [PMID 32296183]; DES (IntAct/BioGRID) [PMID 32296183]; DISC1 (BioGRID) [PMID 33961781]; EEA1 (BioGRID) [PMID 33961781]; ELF3 (IntAct) [PMID 17353931]; EPS15 (BioGRID) [PMID 19380743]; ERC1 (BioGRID) [PMID 33961781].
KRT37 interacts with ESR1 (IntAct) [PMID 25604459]; ESR2 (IntAct) [PMID 25604459]; EXOC3 (BioGRID) [PMID 33961781]; FAAP100 (BioGRID) [PMID 33961781]; FAM110A (IntAct/BioGRID) [PMID 32296183]; FBXW5 (IntAct/BioGRID) [PMID 32296183]; GAN (BioGRID) [PMID 33961781]; GNG13 (IntAct/BioGRID) [PMID 32296183]; GOLGA3 (BioGRID) [PMID 33961781]; HAPLN2 (IntAct/BioGRID) [PMID 32296183]; HEXIM1 (BioGRID) [PMID 29845934]; HGS (IntAct/BioGRID) [PMID 32296183]; HOOK3 (BioGRID) [PMID 33961781]; HOXA1 (IntAct/BioGRID) [PMID 32296183]; HSF4 (IntAct/BioGRID) [PMID 32296183]; KIF5A (BioGRID) [PMID 33961781]; KRT1 (IntAct/BioGRID) [PMID 32296183]; KRT3 (IntAct/BioGRID) [PMID 32296183]; KRT4 (IntAct/BioGRID) [PMID 32296183]; KRT6B (IntAct/BioGRID) [PMID 32296183]; KRT6C (IntAct/BioGRID) [PMID 32296183]; KRT71 (IntAct/BioGRID) [PMID 32296183]; KRT74 (IntAct/BioGRID) [PMID 32296183]; KRT75 (IntAct/BioGRID) [PMID 32296183]; KRT76 (IntAct/BioGRID) [PMID 32296183].
KRT37 interacts with KRT81 (IntAct/BioGRID) [PMID 32296183]; KRT83 (IntAct/BioGRID) [PMID 32296183]; KRT85 (IntAct/BioGRID) [PMID 32296183]; KRT86 (IntAct/BioGRID) [PMID 32296183]; KXD1 (BioGRID) [PMID 33961781]; LMNA (BioGRID) [PMID 33961781]; MCC (BioGRID) [PMID 33961781]; MPHOSPH9 (BioGRID) [PMID 33961781]; MTG1 (IntAct/BioGRID) [PMID 32296183]; NEFM (BioGRID) [PMID 33961781]; NSMCE3 (BioGRID) [PMID 33961781]; NSMCE4A (BioGRID) [PMID 33961781]; NUFIP2 (IntAct/BioGRID) [PMID 32296183]; OIP5 (IntAct/BioGRID) [PMID 32296183]; OTX1 (IntAct/BioGRID) [PMID 32296183]; PIBF1 (BioGRID) [PMID 33961781]; PIN1 (IntAct/BioGRID) [PMID 32296183]; PKN1 (IntAct/BioGRID) [PMID 32296183]; PPFIA1 (BioGRID) [PMID 33961781]; PSMA1 (IntAct/BioGRID) [PMID 32296183]; PSMC3IP (BioGRID) [PMID 33961781]; RABGAP1 (BioGRID) [PMID 33961781]; RABGAP1L (BioGRID) [PMID 33961781]; RUFY1 (BioGRID) [PMID 33961781]; RUFY3 (BioGRID) [PMID 33961781].
KRT37 interacts with SASS6 (BioGRID) [PMID 33961781]; SKI (BioGRID) [PMID 33961781]; SMARCD1 (IntAct/BioGRID) [PMID 32296183]; SMARCE1 (IntAct/BioGRID) [PMID 32296183]; SPAG5 (BioGRID) [PMID 33961781]; SPECC1 (BioGRID) [PMID 33961781]; TBC1D21 (IntAct/BioGRID) [PMID 32296183]; THAP11 (BioGRID) [PMID 33961781]; TRAF4 (BioGRID) [PMID 33961781]; TRIM24 (BioGRID) [PMID 33961781]; TRIM32 (BioGRID) [PMID 33961781]; TRIM33 (BioGRID) [PMID 33961781]; TXLNB (IntAct/BioGRID) [PMID 32296183]; TXLNG (BioGRID) [PMID 33961781]; USHBP1 (IntAct/BioGRID) [PMID 32296183]; VCPIP1 (BioGRID) [PMID 33961781]; VPS50 (BioGRID) [PMID 33961781]; VPS53 (BioGRID) [PMID 33961781]; VTI1B (BioGRID) [PMID 33961781]; YWHAG (IntAct) [PMID 17353931]; ZC4H2 (BioGRID) [PMID 33961781]; ZWINT (BioGRID) [PMID 33961781].